Progressive night blindness
Homo sapiens, Human Phenotype Ontology gene annotations

Identifier: HP:0007675
Parent terms: is a Nyctalopia

Genes with this phenotype in their diseases (104):
- ABCA4 (ATP binding cassette subfamily A member 4): Retinitis pigmentosa (ORPHA:791, very frequent)
- AGBL5 (AGBL carboxypeptidase 5): Retinitis pigmentosa (ORPHA:791, very frequent)
- AHI1 (Abelson helper integration site 1): Retinitis pigmentosa (ORPHA:791, very frequent)
- AHR (aryl hydrocarbon receptor): Retinitis pigmentosa (ORPHA:791, very frequent); retinitis pigmentosa 85 (OMIM:618345, 2/2)
- ARHGEF18 (Rho/Rac guanine nucleotide exchange factor 18): Retinitis pigmentosa (ORPHA:791, very frequent)
- ARL2BP (ARF like GTPase 2 binding protein): Retinitis pigmentosa (ORPHA:791, very frequent)
- ARL3 (ARF like GTPase 3): Retinitis pigmentosa (ORPHA:791, very frequent)
- ARL6 (ARF like GTPase 6): Retinitis pigmentosa (ORPHA:791, very frequent)
- BBS1 (Bardet-Biedl syndrome 1): Retinitis pigmentosa (ORPHA:791, very frequent)
- BBS2 (Bardet-Biedl syndrome 2): Retinitis pigmentosa (ORPHA:791, very frequent)
- BEST1 (bestrophin 1): Retinitis pigmentosa (ORPHA:791, very frequent)
- CA4 (carbonic anhydrase 4): Retinitis pigmentosa (ORPHA:791, very frequent)
- CC2D2A (coiled-coil and C2 domain containing 2A): Retinitis pigmentosa (ORPHA:791, very frequent)
- CDHR1 (cadherin related family member 1): Retinitis pigmentosa (ORPHA:791, very frequent)
- CERKL (CERK like autophagy regulator): Retinitis pigmentosa (ORPHA:791, very frequent)
- CFAP20 (cilia and flagella associated protein 20): Retinitis pigmentosa (ORPHA:791, very frequent)
- CFAP418 (cilia and flagella associated protein 418): Retinitis pigmentosa (ORPHA:791, very frequent)
- CLRN1 (clarin 1): Retinitis pigmentosa (ORPHA:791, very frequent)
- CNGA1 (cyclic nucleotide gated channel subunit alpha 1): Retinitis pigmentosa (ORPHA:791, very frequent)
- CNGB1 (cyclic nucleotide gated channel subunit beta 1): Retinitis pigmentosa (ORPHA:791, very frequent)
- COQ8B (coenzyme Q8B): Retinitis pigmentosa (ORPHA:791, very frequent)
- CRB1 (crumbs cell polarity complex component 1): Retinitis pigmentosa (ORPHA:791, very frequent)
- CRX (cone-rod homeobox): Retinitis pigmentosa (ORPHA:791, very frequent)
- CYP4V2 (cytochrome P450 family 4 subfamily V member 2): Bietti crystalline corneoretinal dystrophy (OMIM:210370)
- DHDDS (dehydrodolichyl diphosphate synthase subunit): Retinitis pigmentosa (ORPHA:791, very frequent)
- DHX38 (DEAH-box helicase 38): Retinitis pigmentosa (ORPHA:791, very frequent)
- EYS (EGF-like photoreceptor maintenance factor): Retinitis pigmentosa (ORPHA:791, very frequent)
- FAM161A (FAM161 centrosomal protein A): Retinitis pigmentosa (ORPHA:791, very frequent)
- FSCN2 (fascin actin-bundling protein 2, retinal): Retinitis pigmentosa (ORPHA:791, very frequent)
- FSD1L (fibronectin type III and SPRY domain containing 1 like): Retinitis pigmentosa (ORPHA:791, very frequent)
- GUCA1B (guanylate cyclase activator 1B): Retinitis pigmentosa (ORPHA:791, very frequent)
- GUCY2D (guanylate cyclase 2D, retinal): cone-rod dystrophy 6 (OMIM:601777)
- HGSNAT (heparan-alpha-glucosaminide N-acetyltransferase): Retinitis pigmentosa (ORPHA:791, very frequent)
- HKDC1 (hexokinase domain containing 1): Retinitis pigmentosa (ORPHA:791, very frequent)
- IDH3A (isocitrate dehydrogenase (NAD(+)) 3 catalytic subunit alpha): Retinitis pigmentosa (ORPHA:791, very frequent)
- IDH3B (isocitrate dehydrogenase (NAD(+)) 3 non-catalytic subunit beta): Retinitis pigmentosa (ORPHA:791, very frequent)
- IFT140 (intraflagellar transport 140): Retinitis pigmentosa (ORPHA:791, very frequent)
- IFT172 (intraflagellar transport 172): Retinitis pigmentosa (ORPHA:791, very frequent)
- IFT43 (intraflagellar transport 43): Retinitis pigmentosa (ORPHA:791, very frequent)
- IFT88 (intraflagellar transport 88): Retinitis pigmentosa (ORPHA:791, very frequent)
- IMPDH1 (inosine monophosphate dehydrogenase 1): Retinitis pigmentosa (ORPHA:791, very frequent)
- IMPG1 (interphotoreceptor matrix proteoglycan 1): Retinitis pigmentosa (ORPHA:791, very frequent)
- IMPG2 (interphotoreceptor matrix proteoglycan 2): Retinitis pigmentosa (ORPHA:791, very frequent)
- INPP5E (inositol polyphosphate-5-phosphatase E): MORM syndrome (ORPHA:75858, frequent)
- KIAA1549 (KIAA1549): Retinitis pigmentosa (ORPHA:791, very frequent)
- KIZ (kizuna centrosomal protein): Retinitis pigmentosa (ORPHA:791, very frequent)
- KLHL7 (kelch like family member 7): Retinitis pigmentosa (ORPHA:791, very frequent)
- LRAT (lecithin retinol acyltransferase): Retinitis pigmentosa (ORPHA:791, very frequent)
- MAK (male germ cell associated kinase): Retinitis pigmentosa (ORPHA:791, very frequent)
- MERTK (MER proto-oncogene, tyrosine kinase): Retinitis pigmentosa (ORPHA:791, very frequent)
- NEK2 (NIMA related kinase 2): Retinitis pigmentosa (ORPHA:791, very frequent)
- NR2E3 (nuclear receptor subfamily 2 group E member 3): Retinitis pigmentosa (ORPHA:791, very frequent)
- NRL (neural retina leucine zipper): Retinitis pigmentosa (ORPHA:791, very frequent)
- OAT (ornithine aminotransferase): Gyrate atrophy of choroid and retina (ORPHA:414, frequent)
- OFD1 (OFD1 centriole and centriolar satellite protein): Retinitis pigmentosa (ORPHA:791, very frequent)
- PCARE (photoreceptor cilium actin regulator): Retinitis pigmentosa (ORPHA:791, very frequent)
- PDE6A (phosphodiesterase 6A): Retinitis pigmentosa (ORPHA:791, very frequent)
- PDE6B (phosphodiesterase 6B): Retinitis pigmentosa (ORPHA:791, very frequent)
- PDE6G (phosphodiesterase 6G): Retinitis pigmentosa (ORPHA:791, very frequent)
- POMGNT1 (protein O-linked mannose N-acetylglucosaminyltransferase 1 (beta 1,2-)): Retinitis pigmentosa (ORPHA:791, very frequent)
- POU3F4 (POU class 3 homeobox 4): Xq21 microdeletion syndrome (ORPHA:1435, frequent)
- PRCD (photoreceptor disc component): Retinitis pigmentosa (ORPHA:791, very frequent)
- PROM1 (prominin 1): Retinitis pigmentosa (ORPHA:791, very frequent)
- PRPF3 (pre-mRNA processing factor 3): Retinitis pigmentosa (ORPHA:791, very frequent)
- PRPF31 (pre-mRNA processing factor 31): Retinitis pigmentosa (ORPHA:791, very frequent)
- PRPF4 (pre-mRNA splicing tri-snRNP complex factor PRPF4): Retinitis pigmentosa (ORPHA:791, very frequent)
- PRPF6 (pre-mRNA processing factor 6): Retinitis pigmentosa (ORPHA:791, very frequent)
- PRPF8 (pre-mRNA processing factor 8): Retinitis pigmentosa (ORPHA:791, very frequent)
- PRPH2 (peripherin 2): Retinitis punctata albescens (ORPHA:52427, frequent); Retinitis pigmentosa (ORPHA:791, very frequent)
- RBP3 (retinol binding protein 3): Retinitis pigmentosa (ORPHA:791, very frequent)
- RDH11 (retinol dehydrogenase 11): Retinitis pigmentosa-juvenile cataract-short stature-intellectual disability syndrome (ORPHA:436245, very frequent)
- RDH12 (retinol dehydrogenase 12): Retinitis pigmentosa (ORPHA:791, very frequent)
- RDH5 (retinol dehydrogenase 5): Retinitis punctata albescens (ORPHA:52427, frequent)
- REEP6 (receptor accessory protein 6): Retinitis pigmentosa (ORPHA:791, very frequent)
- RGR (retinal G protein coupled receptor): Retinitis pigmentosa (ORPHA:791, very frequent)
- RHO (rhodopsin): Retinitis punctata albescens (ORPHA:52427, frequent); Retinitis pigmentosa (ORPHA:791, very frequent)
- RLBP1 (retinaldehyde binding protein 1): Retinitis punctata albescens (ORPHA:52427, frequent); Retinitis pigmentosa (ORPHA:791, very frequent)
- RNU4-2 (RNA, U4 small nuclear 2): Retinitis pigmentosa (ORPHA:791, very frequent)
- RNU6-1 (RNA, U6 small nuclear 1): Retinitis pigmentosa (ORPHA:791, very frequent)
- RNU6-2 (RNA, U6 small nuclear 2): Retinitis pigmentosa (ORPHA:791, very frequent)
- RNU6-8 (RNA, U6 small nuclear 8): Retinitis pigmentosa (ORPHA:791, very frequent)
- RNU6-9 (RNA, U6 small nuclear 9): Retinitis pigmentosa (ORPHA:791, very frequent)
- ROM1 (retinal outer segment membrane protein 1): Retinitis pigmentosa (ORPHA:791, very frequent)
- RP1 (RP1 axonemal microtubule associated): Retinitis pigmentosa (ORPHA:791, very frequent)
- RP1L1 (RP1 like 1): Retinitis pigmentosa (ORPHA:791, very frequent)
- RP2 (RP2 activator of ARL3 GTPase): Retinitis pigmentosa (ORPHA:791, very frequent)
- RP9 (RP9 pre-mRNA splicing factor): Retinitis pigmentosa (ORPHA:791, very frequent)
- RPE65 (retinoid isomerohydrolase RPE65): Retinitis pigmentosa (ORPHA:791, very frequent)
- RPGR (retinitis pigmentosa GTPase regulator): Retinitis pigmentosa (ORPHA:791, very frequent)
- SAG (S-antigen visual arrestin): Retinitis pigmentosa (ORPHA:791, very frequent)
- SAXO6 (stabilizer of axonemal microtubules 6): Retinitis pigmentosa (ORPHA:791, very frequent)
- SCAPER (S-phase cyclin A associated protein in the ER): Retinitis pigmentosa (ORPHA:791, very frequent)
- SEMA4A (semaphorin 4A): Retinitis pigmentosa (ORPHA:791, very frequent)
- SLC7A14 (solute carrier family 7 member 14): Retinitis pigmentosa (ORPHA:791, very frequent)
- SNRNP200 (small nuclear ribonucleoprotein U5 subunit 200): Retinitis pigmentosa (ORPHA:791, very frequent)
- SPATA7 (spermatogenesis associated 7): Retinitis pigmentosa (ORPHA:791, very frequent)
- TMEM216 (transmembrane protein 216): Retinitis pigmentosa (ORPHA:791, very frequent)
- TOPORS (TOP1 binding arginine/serine rich protein, E3 ubiquitin ligase): Retinitis pigmentosa (ORPHA:791, very frequent)
- TTC8 (tetratricopeptide repeat domain 8): Retinitis pigmentosa (ORPHA:791, very frequent)
- TUB (TUB bipartite transcription factor): Retinitis pigmentosa (ORPHA:791, very frequent)
- TULP1 (TUB like protein 1): Retinitis pigmentosa (ORPHA:791, very frequent)
- USH2A (usherin): Retinitis pigmentosa (ORPHA:791, very frequent)
- ZNF408 (zinc finger protein 408): Retinitis pigmentosa (ORPHA:791, very frequent)
- ZNF513 (zinc finger protein 513): Retinitis pigmentosa (ORPHA:791, very frequent)
